Fbxo41
Mus musculus, miEAA, miRTarBase mature

microRNAs (2):
- mmu-miR-3078-5p
- mmu-miR-409-3p
